# abnormal neutrophil differentiation

Organism: Mus musculus (genes given as human orthologs)
Source: Harmonizome dataset MPO Gene-Phenotype Associations
Set type: phenotype
Association: gene-phenotype associations from phenotyping studies of knockout mice
Measurement: association by various assays depending on phenotype

atypical production of or inability to produce the granular leukocytes that have a three- to five-lobed nucleus and a cytoplasm that contains inconspicuous granules stainable by neutral dyes (Mammalian Phenotype Ontology, MP_0002415)

Genes (9):
CSF3R, PLSCR1, CEBPE, LBR, SPI1, MECOM, MIR223, KMT2E, GIT2

Link: http://www.informatics.jax.org/searches/Phat.cgi?id=MP:0002415
